Organism: Homo sapiens
Source: Enrichr library Enrichr Submissions TF-Gene Coocurrence
Set type: genes that most often occur with a transcription factor in gene lists submitted by users
Resource: http://amp.pharm.mssm.edu/Enrichr

Genes (299):
ABCA1 ABCB1 ABCG1 ADA ADGRG3 ADH7 ADM ADRA2A AIF1 ALOX5AP ALPL ANK1 ANKRD22 ANXA3 APOA1 AQP9 ASGR1 ATF3 ATXN1 AURKB BACH2 BASP1 BCL11A BCL3 BCL6
BDH1 BHLHE40 BLK BMP7 BTG2 C1QTNF1 CA2 CA4 CACNA1A CACNA1E CADPS2 CAMP CARD11 CBLC CCL2 CCL5 CCR7 CD14 CD163 CD177 CD19 CD2 CD200R1 CD247 CD44
CD6 CD79A CD82 CD83 CD9 CD96 CDA CDCP1 CDH1 CDH19 CDHR2 CDKN1A CEBPB CEBPD CELSR1 CHD6 CHEK2 CHGA CLDN23 CLEC4D COL23A1 COLEC11 CPA4 CPM CPVL
CRISPLD2 CSF3R CST7 CSTB CTSW CXCL10 CXCR4 CXXC5 CYP1B1 CYP21A2 CYTH4 DDIT4 DDR2 DHRS3 DHRS9 DHX15 DLC1 DNASE1L3 DNPEP DPYSL2 DUSP1 DUSP5 DUSP6 DYSF E2F2
EFNA2 EGR1 EGR2 EMILIN2 ESPN ETS2 F5 FADS1 FAM20A FAM43A FANCA FBP1 FGD2 FGR FMO4 FNDC3B FOS FOSB FOSL2 FZD9 GADD45B GALNT14 GDF15 GMPR GNG7
GOLT1A GPR160 GPR84 GPX3 GRM4 HECA HES1 HHAT HLX HOOK1 HOOK2 HOOK3 HPD HPGD ID3 IER3 IFIT3 IFITM3 IL18R1 IL1B IL1R2 INPP5D IRAK3 IRF8 IRS2
ISG20 ITGA2B ITGAX ITM2C JAKMIP1 JCHAIN JUN JUNB KCNQ1 KHSRP KRT23 LCK LCN2 LEF1 LGALS12 LGALSL LHFPL3 LMO2 LPAR1 LRAT LRG1 LRIG1 LYL1 MAP3K6 MAPK13
MATK MCEMP1 MELTF MERTK MGAM MLXIPL MME MMP25 MMP9 MOCOS MPO MRTFA MYB MYBPC3 NAPSA NCOA3 NCOR2 NFE2 NFKBIZ NIBAN1 NINJ2 NLRP6 NPPC NR5A1 NRN1
NSUN7 OLFM4 OSER1 PADI2 PADI4 PAEP PAX5 PDPK1 PFKFB3 PGLYRP1 PIK3AP1 PIM1 PIPOX PITRM1 PKN1 PLAC8 PLB1 PLBD1 PPP1R1B PRDM1 PRG2 PRKCH PRKCSH PRNP PROC
PROK2 PSTPIP2 PTP4A3 PTPRN2 PXDN QPCT RAP1GAP RBM47 RGS18 ROPN1L RRAGD RUNX1 RUNX3 RYR1 S100A6 S100A8 S100A9 S100G SCNN1A SEL1L3 SEMA4A SERPINB1 SERPINB8 SERPINE1 SGK1
SGK3 SLC11A1 SLC16A3 SLC26A8 SLC27A2 SLC2A3 SLC2A5 SLC2A6 SLC51A SLC6A2 SLC7A5 SMIM29 SOAT2 SOCS3 SORL1 SOX6 SPP1 ST3GAL1 STAT4 STOM TBXAS1 TDRD9 TESC TFRC THBS1
TINAGL1 TLE3 TLR5 TMC5 TMT1B TNFAIP6 TNFRSF14 TNFSF10 TNS3 TOX2 TRAF3 TRIB1 TRIB2 TULP2 UPP1 VCAN VNN1 VSIG2 VWF XK YBX2 ZBTB16 ZFP36L1 ZMYND8

Gene set: ZDHHC19
